Organism: Mus musculus
Source: miEAA, miRPathDB GO Biological process mature

microRNAs (3):
mmu-miR-125b-2-3p, mmu-miR-2861, mmu-miR-654-5p

microRNA set: positive regulation of apoptotic process
